positive regulation of mitotic nuclear division
Gallus gallus, Gene Ontology annotations

Any process that activates or increases the frequency, rate or extent of mitosis.

Identifier: GO:0045840
Synonyms: positive regulation of mitosis; up regulation of mitosis; up-regulation of mitosis; upregulation of mitosis
Parent terms: is a regulation of mitotic nuclear division; is a positive regulation of nuclear division; is a positive regulation of cell cycle process
Regulates: positively regulates mitotic nuclear division
Child terms with annotated genes: positive regulation of mitotic metaphase/anaphase transition (10)
Aspect: biological process
Evidence codes: IBA biological aspect of ancestor; IEA electronic annotation; ISS sequence or structural similarity

Genes annotated directly (5):
- EREG (epiregulin): involved in, IBA; IEA
- TGFA (transforming growth factor alpha): involved in, IBA
- BTC (betacellulin): involved in, IBA
- IGF2 (insulin like growth factor 2): involved in, IBA; IEA
- EPGN (epithelial mitogen): involved in, ISS; IBA; IEA

Genes annotated directly: involved in, IEA (8):
- CD28 (CD28 molecule)
- EDN3 (endothelin 3)
- EGF (epidermal growth factor)
- IGF1 (insulin like growth factor 1)
- INSR (insulin receptor)
- LRP5 (LDL receptor related protein 5)
- NUP62CL (nucleoporin 62 C-terminal like)
- PDGFRB (platelet derived growth factor receptor beta)

Further genes annotated to more specific terms (10):
- CUL3 (cullin 3)
- CDC16 (cell division cycle 16)
- RB1 (RB transcriptional corepressor 1)
- ANAPC7 (anaphase promoting complex subunit 7)
- PLK1 (polo like kinase 1)
- NSMCE2 (NSE2/MMS21 homolog, SMC5-SMC6 complex SUMO ligase)
- ANAPC5 (anaphase promoting complex subunit 5)
- CDC23 (cell division cycle 23)
- MAD2L1BP (MAD2L1 binding protein)
- SKA3 (spindle and kinetochore associated complex subunit 3)
